Organism: Homo sapiens
Source: Harmonizome dataset HMDB Metabolites of Enzymes
Set type: metabolite
Association: protein-metabolite associations by manual literature curation
Measurement: association by literature curation

Genes (34):
PNLIP, APOE, APOA4, LIPF, APOB, PNLIPRP2, CEL, MOGAT3, CPT1B, CD36, LPL, P4HB, PLB1, LIPA, DGAT1, PNLIPRP1, LIPC, MOGAT2, PNPLA4, PNPLA3, SLC27A1, CPT1A, APOA5, DGAT2, CES1,
APOA1, MGLL, CETP, LIPG, MOGAT1, CPT2, LIPE, APOC3, MTTP

Set: TG(14:1(9Z)/22:1(13Z)/20:4(5Z,8Z,11Z,14Z))
Link: http://www.hmdb.ca/metabolites/HMDB48035
